GO term: hepatocyte proliferation
Species: Sus scrofa
Database: Gene Ontology annotations
Description: The multiplication or reproduction of hepatocytes, resulting in the expansion of a cell population. Hepatocytes form the main structural component of the liver. They are specialized epithelial cells that are organized into interconnected plates called lobules.
Identifier: GO:0072574
Parent terms: is a epithelial cell proliferation
Aspect: biological process
Evidence codes: IEA electronic annotation; ISS sequence or structural similarity

Genes annotated directly (3):
- IL6 (interleukin 6): involved in, ISS
- FGL1 (fibrinogen like 1): involved in, IEA
- TGFA (transforming growth factor alpha): involved in, IEA
